# ZNF597 (zinc finger protein 597)

Organism: Homo sapiens
Source: ChEA3 tissue library, all tissues
Content: genes co-expressed with the factor in samples of this tissue

Co-expressed genes (300):
USP8P1, C1GALT1C1L, MICD, RP1-34B20.4, HSBP1L1, H4C8, BBS12, RP11-482L11.1, CATSPERE, PKD1L3, RP13-93L13.1, PLCL2, HNRNPA1P72, RP11-434I12.5, FAM228A, REC114, RP11-681L4.2, H4C10P, GDF9, RPL7AP28, ACTL8, KRT18P57, PCBP2P1, NLRP9, OOEP,
SIAH1, RP1-253B10.1, DYNLT2, DPPA3, NLRP4, TPRXL, ZNF840P, EBLN1, TUBB8P7, C11orf40, IPO8, WEE2, RP3-454G6.2, KPNA7, IKZF4, FIGLA, DPPA5, GTF2A1L, NLRP13, OOSP2, HLA-W, OR7E33P, BTG4, IGLL3P, CFAP58,
H1-1, TRIM77, MPHOSPH8, TUBB8, PABPN1L, TUBB7P, CTD-2666L21.1, COX17P1, SLC19A2, IGHV3-48, NLRP11, ARHGEF28, RPL30P2, ACCSL, ZBTB7B, HSF2BP, PPP1R12A, OR8G5, TUBBP5, BCL2L10, ADAD1, GEMIN5, ZP4, RPS27P29, IGLV3-19,
KHDC3L, ZAR1, TPT1P7, CCNB3, U91328.2, TECTA, OOSP1, TUBB8P4, ZAR1L, C19orf67, RBM46, PTTG1, SH2D4A, CLOCK, TUBB8B, KCNK4, NCAPD2P1, KIAA1958, RP11-39E3.5, RP11-101B14.1, ETV3, CDK7, H1-8, BOD1, SOHLH2,
MKRN6P, RPL22P19, DNMT1, H2BC8, CNBD1, EZHIP, PCP4L1, AURKC, DLGAP5, CHD2, ACTG1P1, NANOS1, DCDC2, ELOVL3, ZP2, ARHGEF33, UNC13C, H2BC16P, TMTC2, LINC02881, PAIP1, RBP5, IL17B, NLRP5, ARB2BP,
SPDYC, ZFC3H1, ESCO2, DMRTB1, DMRTA1, AC113404.1, DPPA3P2, TAF3, ARMC2, FAM220A, NAA11, TUBB8P9, PROSER1, RPL19P20, SLC6A5, JAZF1, ZNF215, SERTAD3, IL1RAPL2, AC008264.4, H2BC21, PADI6, OTX2, EPC1, B3GNT2,
ZNF19, KLF10, CTD-2666L21.3, GTF3C4, ANKHD1-EIF4EBP3, ZNF845, SMARCE1P3, ZC2HC1B, GPHA2, FNDC7, PRAMENP, MYLIP, HNRNPA1P8, UBE2Q2, TCL1A, SPACDR, KIAA0232, RPS4XP23, SUPT20HL2, ABCC6P1, AC226119.4, BRDT, KRR1, TENT4A, MED26,
PDZD11, SAXO1, RP11-529J17.3, RP11-554D14.4, EIF4E1B, TUBB8P10, CDCA4P4, TRAPPC13, AC087350.1, PABPC1P7, ESRP1, IQUB, GSKIP, SRSF10, DEPDC7, SLC30A1, CCNG2, FMR1NB, CPA6, CREBRF, PCF11, CUL5, AC090286.2, HDGFL1, ASS1P11,
ZP3, CH507-42P11.2, ZNF577, RNF17, FBLL1, TBK1, TRIM31, ZP1, HENMT1, POLR1HASP, PDE8B, RTN4R, BMP15, LHX6, PHEX, CYB5D2, L34079.2, PANX1, FAM76A, SPTY2D1, TUBB8P6, ZFAND6P1, TDRD1, RP5-961K14.1, STAG3,
AC019097.7, TLE6, ZNF235, SPMIP9, RPS4XP7, PDCL3, OXNAD1, FAM13A, FANCA, PDE6C, SYCP2, PRAMEF19, SLC38A8, CCDC15, PCNA, MYCBP, ZNF155, KRT8P11, JMY, PRDM4, AC010091.1, BPGM, GDA, MICAL2, RP11-432M8.17,
ZBTB11, ETF1P1, SYTL3, ZNF281, PSMB8, RBBP6, GPR39, TOPORS, ZSCAN5B, TRIM60, KLHDC1, RNF34, MTF1, RPL5P16, SOX15, PRR18, FAM86HP, NONOP2, C1DP4, GLIPR1L1, MAP2K4P1, RGS2, RP11-361M10.3, KDM5A, ST13P12,
TRIM53AP, POLB, SIN3A, CNOT2, PEBP1P2, MTND1P22, CCZ1, ZFAND2A, SKP2, TUBB8P8, THAP1, ZSWIM3, NPY2R, CTC-412M14.5, DUXA, SCML1, DNAH10OS, NPM2, CTB-25J19.1, KHDC1P1, WSCD2, ASTL, NLRP8, TIMM9, ANKRD34A
